GO term: negative regulation of chemokine (C-X-C motif) ligand 2 production
Species: Homo sapiens
Database: Gene Ontology annotations
Description: Any process that stops, prevents or reduces the frequency, rate or extent of chemokine (C-X-C motif) ligand 2 production.
Identifier: GO:2000342
Synonyms: negative regulation of CXCL2 production; negative regulation of MIP-2 production; negative regulation of MIP2 production; negative regulation of SCYB2 production
Parent terms: is a negative regulation of chemokine production; is a regulation of chemokine (C-X-C motif) ligand 2 production
Regulates: negatively regulates chemokine (C-X-C motif) ligand 2 production
Aspect: biological process
Evidence codes: IDA direct assay; IEA electronic annotation; IMP mutant phenotype; ISS sequence or structural similarity

Genes annotated directly (6):
- OAS3 (2'-5'-oligoadenylate synthetase 3): involved in, IMP (occurs in macrophage; part of defense response to virus; part of MDA-5 signaling pathway; occurs in macrophage; part of defense response to virus) PMID:30078389
- MAP2K5 (mitogen-activated protein kinase kinase 5): involved in, IEA; ISS PMID:20551324
- KLF4 (KLF transcription factor 4): involved in, IDA PMID:20551324
- MIR146A (microRNA 146a): acts upstream of, IDA (occurs in macrophage derived foam cell) PMID:21329689
- MIR766 (microRNA 766): acts upstream of, IDA (part of cellular response to tumor necrosis factor; occurs in mesangial cell) PMID:30769772
- OAS1 (2'-5'-oligoadenylate synthetase 1): involved in, IMP (occurs in macrophage; part of defense response to virus; part of toll-like receptor 3 signaling pathway; occurs in macrophage; part of defense response to virus) PMID:30078389
